Organism: Danio rerio
Source: Alliance of Genome Resources disease annotations
Evidence codes: IEA electronic annotation

Associated genes (2):
- bach2a (BACH transcriptional regulator 2a): implicated via orthology, IEA based on BACH2 (Hsa)
- bach2b (BACH transcriptional regulator 2b): implicated via orthology, IEA based on BACH2 (Hsa)

Disease: immunodeficiency 60
A combined T cell and B cell immunodeficiency characterized by variably decreased immunoglobulin production, decreased T-regulatory cells, overall impaired lymphocyte maturation, inflammatory bowel disease and recurrent sinopulmonary infections that has material basis in heterozygous mutation in the BACH2 gene on chromosome 6q15.
Identifier: DOID:0111954
Synonyms: BRIDA; IMD60; immunodeficiency 60 and autoimmunity; immunodeficiency and autoimmunity, BACH2-related
Parent terms: is a autosomal dominant disease; is a combined T cell and B cell immunodeficiency
